CNOT3 (CCR4-NOT transcription complex subunit 3)
Homo sapiens, RegNetwork

Targets (6):
CAND1, CAND2, CNOT1, CNOT2, CNOT8, CREBBP
